Organism: Homo sapiens
Source: miEAA, GO Annotations mature

microRNAs (24):
hsa-let-7e-5p, hsa-miR-101-3p, hsa-miR-105-5p, hsa-miR-125a-5p, hsa-miR-132-3p, hsa-miR-132-5p, hsa-miR-140-5p, hsa-miR-146a-5p, hsa-miR-149-5p, hsa-miR-181a-5p, hsa-miR-195-5p, hsa-miR-19a-3p, hsa-miR-19b-3p, hsa-miR-204-5p, hsa-miR-206, hsa-miR-217-5p, hsa-miR-26a-5p, hsa-miR-338-5p, hsa-miR-365a-3p, hsa-miR-365b-3p, hsa-miR-6869-5p, hsa-miR-708-5p, hsa-miR-766-3p, hsa-miR-98-5p

microRNA set: negative regulation of interleukin-6 production (GO:0032715)
